Organism: Sus scrofa
Source: Gene Ontology annotations
Aspect: biological process
Evidence codes: IEA electronic annotation

Genes annotated directly (1):
- SUN1 (Sad1 and UNC84 domain containing 1): involved in, IEA

GO term: nuclear matrix anchoring at nuclear membrane
The process in which the nuclear matrix, the dense fibrillar network lying on the inner side of the nuclear membrane, is directly or indirectly linked to the nuclear membrane.
Identifier: GO:0090292
Synonyms: nucleoskeleton anchoring at nuclear membrane
Parent terms: is a nuclear matrix organization; is a maintenance of protein location in nucleus
